Organism: Homo sapiens
Source: Orphanet rare diseases and associated genes

Associated genes (1):
- BRCA2 (BRCA2 DNA repair associated): disease-causing germline mutation(s), PMID:15689453 PMID:16825431 PMID:14670928

Disease: Inherited cancer-predisposing syndrome due to biallelic BRCA2 mutations
Inherited cancer-predisposing syndrome due to biallelic BRCA2 mutations is a rare cancer-predisposing syndrome, associated with the D1 subgroup of Fanconi anemia (FA), characterized by progressive bone marrow failure, cardiac, brain, intestinal or skeletal abnormalities and predisposition to various malignancies. Bone marrow suppression and the incidence of developmental abnormalities are less frequent than in other FA, but cancer risk is very high with the spectrum of childhood cancers including Wilms tumor, brain tumor (often medulloblastoma) and ALL/AML.
Identifier: ORPHA:319462
Parent terms: is a Inherited renal cancer-predisposing syndrome
